GO term: symporter activity
Species: Xenopus tropicalis
Database: Gene Ontology annotations
Description: Enables the active transport of a solute across a membrane by a mechanism whereby two or more species are transported together in the same direction in a tightly coupled process not directly linked to a form of energy other than chemiosmotic energy.
Identifier: GO:0015293
Parent terms: is a secondary active transmembrane transporter activity
Child terms with annotated genes: solute:monoatomic cation symporter activity (96)
Aspect: molecular function
Evidence codes: IEA electronic annotation; ISS sequence or structural similarity

Genes annotated directly (1):
- mfsd2a (major facilitator superfamily domain containing 2A): enables, IEA; ISS

Genes annotated directly: enables, IEA (11):
LOC100496215, LOC100496635, mfsd12, mfsd2b, slc1a1, slc1a2, slc1a3, slc1a4, slc1a5, slc1a6, slc1a7

Further genes annotated to more specific terms (88):
- LOC100488353 (sodium-coupled monocarboxylate transporter 1)
- LOC100496642 (solute carrier family 45 member 3)
- LOC100498108 (solute carrier family 12 member 9)
- LOC101732756
- lyl1 (lymphoblastic leukemia associated hematopoiesis regulator 1)
- slc10a1 (solute carrier family 10 (sodium/bile acid cotransporter), member 1)
- slc10a2 (solute carrier family 10 (sodium/bile acid cotransporter), member 2)
- slc10a3 (solute carrier family 10 member 3)
- slc10a4 (solute carrier family 10 member 4)
- slc10a6 (solute carrier family 10 (sodium/bile acid cotransporter), member 6)
- slc12a1 (solute carrier family 12 member 1)
- slc12a2 (solute carrier family 12 member 2)
- slc12a3 (solute carrier family 12 member 3)
- slc12a3l (solute carrier family 12 member 3 like)
- slc12a4 (solute carrier family 12 (potassium/chloride transporter), member 4)
- slc12a5 (solute carrier family 12 member 5)
- slc12a6 (solute carrier family 12 member 6)
- slc12a8 (solute carrier family 12, member 8)
- slc12a9 (solute carrier family 12, member 9)
- slc13a1 (solute carrier family 13 member 1)
- slc13a2 (solute carrier family 13 member 2)
- slc13a3 (solute carrier family 13 (sodium-dependent dicarboxylate transporter), member 3)
- slc13a4 (solute carrier family 13 member 4)
- slc13a4l (solute carrier family 13 member 4 like)
- slc13a5 (solute carrier family 13 member 5)
- slc16a1 (solute carrier family 16 member 1)
- slc17a7 (solute carrier family 17 (vesicular glutamate transporter), member 7)
- slc18a1 (solute carrier family 18 member A1)
- slc18a1.3 (solute carrier family 18 member A1 gene 3)
- slc18a1.4 (solute carrier family 18 member A1 gene 4)
- slc18a1.5 (solute carrier family 18 member A1 gene 5)
- slc18a1.7 (solute carrier family 18 member A1 gene 7)
- slc18a1.8 (solute carrier family 18 member A1 gene 8)
- slc18a2 (solute carrier family 18 member A2)
- slc20a1 (solute carrier family 20 member 1)
- slc20a2 (solute carrier family 20 (phosphate transporter), member 2)
- slc23a2 (solute carrier family 23 (ascorbic acid transporter), member 2)
- slc28a1 (solute carrier family 28 member 1)
- slc28a3 (solute carrier family 28 (concentrative nucleoside transporter), member 3)
- slc2a13 (solute carrier family 2 member 13)
- slc34a2 (solute carrier family 34 member 2)
- slc34a3 (solute carrier family 34 (type II sodium/phosphate cotransporter), member 3)
- slc36a1 (solute carrier family 36 (proton/amino acid symporter), member 1)
- slc38a2 (solute carrier family 38 member 2)
- slc39a10 (solute carrier family 39 member 10)
- slc39a12 (solute carrier family 39 (zinc transporter), member 12)
- slc39a14 (solute carrier family 39 (zinc transporter), member 14)
- slc39a4 (solute carrier family 39 (zinc transporter), member 4)
- slc39a5 (solute carrier family 39 (zinc transporter), member 5)
- slc39a6 (solute carrier family 39 (zinc transporter), member 6)
- slc39a8 (solute carrier family 39 (zinc transporter), member 8)
- slc45a1 (solute carrier family 45 member 1)
- slc45a2 (solute carrier family 45 member 2)
- slc45a3 (solute carrier family 45 member 3)
- slc4a10 (solute carrier family 4, sodium bicarbonate transporter, member 10)
- slc4a4 (solute carrier family 4 member 4)
- slc4a5 (solute carrier family 4 member 5)
- slc4a7 (solute carrier family 4, sodium bicarbonate cotransporter, member 7)
- slc4a8 (solute carrier family 4, sodium bicarbonate cotransporter, member 8)
- slc4a9 (solute carrier family 4 member 9)
- slc5a10 (solute carrier family 5 (sodium/sugar cotransporter), member 10)
- slc5a12 (solute carrier family 5 member 12)
- slc5a2 (solute carrier family 5 (sodium/glucose cotransporter), member 2)
- slc5a5 (solute carrier family 5 member 5)
- slc5a6 (solute carrier family 5 (sodium/multivitamin and iodide cotransporter), member 6)
- slc5a7 (solute carrier family 5 (sodium/choline cotransporter), member 7)
- slc5a7-like.2 (high affinity choline transporter 1)
- slc5a8 (solute carrier family 5 member 8, gene 1)
- slc5a9 (solute carrier family 5 member 9)
- slc6a1 (solute carrier family 6 (neurotransmitter transporter), member 1)
- slc6a11 (solute carrier family 6 member 11)
- slc6a12 (solute carrier family 6 (neurotransmitter transporter), member 12)
- slc6a14 (solute carrier family 6 member 14, gene 1)
- slc6a14.2 (solute carrier family 6 member 14, gene 2)
- slc6a15 (solute carrier family 6 (neutral amino acid transporter), member 15)
- slc6a2 (solute carrier family 6 member 2)
- slc6a20 (solute carrier family 6 (proline IMINO transporter), member 20)
- slc6a3 (solute carrier family 6 (neurotransmitter transporter), member 3)
- slc6a4 (solute carrier family 6 (neurotransmitter transporter), member 4)
- slc6a5 (solute carrier family 6 member 5)
- slc6a6 (solute carrier family 6 member 6)
- slc6a7 (solute carrier family 6 member 7)
- slc6a7l (solute carrier family 6 member 7 like)
- slc6a8 (solute carrier family 6 member 8)
- slc6a8l (solute carrier family 6 (neurotransmitter transporter), member 8 like)
- slc6a9 (solute carrier family 6 member 9)
- XB5944457
- zfyve9 (zinc finger FYVE-type containing 9)
